Organism: Homo sapiens
Source: Probes & Drugs

Targets (9):
- TP53 (tumor protein p53): biochemical pActivity 4.55
- TSHR (thyroid stimulating hormone receptor): biochemical pActivity 4.6
- MAPK1 (mitogen-activated protein kinase 1): biochemical pActivity 4.4
- NPSR1 (neuropeptide S receptor 1): biochemical pActivity 4.5
- LEF: biochemical pActivity 5.6
- RORC (RAR related orphan receptor C): biochemical pActivity 4.62
- MAPT (microtubule associated protein tau): biochemical pActivity 4.75
- ALOX15 (arachidonate 15-lipoxygenase): biochemical pActivity 4.5
- HTT (huntingtin): biochemical pActivity 6.2

Compound: PD231030
